thyrotropin-releasing hormone receptor activity
Xenopus tropicalis, Gene Ontology annotations

Combining with thyrotropin-releasing hormone to initiate a change in cell activity.

Identifier: GO:0004997
Parent terms: is a G protein-coupled receptor activity
Aspect: molecular function
Evidence codes: IBA biological aspect of ancestor; IEA electronic annotation

Genes annotated directly (3):
- trhr (thyrotropin releasing hormone receptor): enables, IEA; IBA
- trhr2 (thyrotropin releasing hormone receptor 2): enables, IEA; IBA
- trhr3 (thyrotropin-releasing hormone receptor 3): enables, IEA; IBA
